Phenotype: Radial deviation of the 4th finger
Species: Homo sapiens
Database: Human Phenotype Ontology gene annotations
Description: Displacement of the 4th finger towards the radial side (i.e., towards the thumb).
Identifier: HP:0009279
Synonyms: Radial deviation of the ring finger
Parent terms: is a Deviation of the 4th finger; is a Radial deviation of finger

Genes with this phenotype in their diseases (1):
- IHH (Indian hedgehog signaling molecule): brachydactyly type A1 (OMIM:112500)
